Organism: Homo sapiens
Source: Rat Genome Database disease ontology annotations
Evidence codes: IAGP association of genotype and phenotype

Genes annotated directly (2):
- DPH1 (diphthamide biosynthesis 1): IAGP from ClinVar PMID:25741868
- EEF2 (eukaryotic translation elongation factor 2): IAGP from ClinVar PMID:25741868; IAGP from ClinVar PMID:26467025; IAGP from ClinVar PMID:28492532

Further genes annotated to more specific terms (2):
- DPH2 (diphthamide biosynthesis 2)
- DPH5 (diphthamide biosynthesis 5)

Disease: diphthamide deficiency syndrome
An inherited metabolic disorder characterized by global developmental delay, short stature, dysmorphic craniofacial features, and sparse hair that has material basis in deficient diphthamidylation of the eukaryotic translation Elongation Factor 2 protein (gene: EEF2).
Identifier: DOID:0070476
Synonyms: craniofacial dysplasia-short stature-ectodermal anomalies-intellectual disability syndrome; DEDSSH; developmental delay with short stature, dysmorphic facial features, and sparse hair
Parent terms: is a autosomal recessive disease; is a hypotrichosis; is a Dwarfism; is a Developmental Disabilities; is a amino acid metabolic disorder
Child terms with annotated genes: diphthamide deficiency syndrome 1 (1); diphthamide deficiency syndrome 2 (1); neurodevelopmental disorder with short stature, prominent forehead, and feeding difficulties (1)
